Organism: Mus musculus
Source: Rat Genome Database disease ontology annotations
Evidence codes: EXP inferred from experiment; ISO sequence orthology

Genes annotated directly (28):
- H2ax (H2A.X variant histone): ISO from CTD PMID:26651356
- Cyp2e1 (cytochrome P450, family 2, subfamily e, polypeptide 1): ISO from CTD PMID:22156006
- Cdkn2a (cyclin dependent kinase inhibitor 2A): ISO from CTD PMID:26410583
- Apex1 (apurinic/apyrimidinic endonuclease 1): ISO from CTD PMID:22245109
- Hif1a (hypoxia inducible factor 1, alpha subunit): ISO from CTD PMID:23065176
- Gstm1 (glutathione S-transferase, mu 1): ISO from CTD PMID:20951227
- Pon1 (paraoxonase 1): ISO from CTD PMID:26839999
- Xpa (xeroderma pigmentosum, complementation group A): ISO from CTD PMID:21216194
- Gstt1 (glutathione S-transferase, theta 1): ISO from CTD PMID:16702390
- Sult3a1 (sulfotransferase family 3A, member 1): EXP from CTD PMID:25376053
- As3mt (arsenite methyltransferase): ISO from CTD PMID:24361376
- Ppp2r2a (protein phosphatase 2, regulatory subunit B, alpha): ISO from CTD PMID:25772433
- Ercc4 (excision repair cross-complementing rodent repair deficiency, complementation group 4): ISO from CTD PMID:21216194
- Ephx1 (epoxide hydrolase 1, microsomal): ISO from CTD PMID:22156006
- Ppp2r5e (protein phosphatase 2, regulatory subunit B', epsilon): ISO from CTD PMID:25772433
- Ins2 (insulin II): ISO from CTD PMID:27884723
- Rassf1 (Ras association (RalGDS/AF-6) domain family member 1): ISO from CTD PMID:26410583
- Ppp2r5c (protein phosphatase 2, regulatory subunit B', gamma): ISO from CTD PMID:25772433
- Rad51 (RAD51 recombinase): ISO from CTD PMID:9885240
- Epo (erythropoietin): ISO from CTD PMID:30944280
- Xrcc1 (X-ray repair complementing 1): ISO from CTD PMID:20223788
- Mgmt (O-6-methylguanine-DNA methyltransferase): ISO from CTD PMID:26410583
- Nfe2l2 (nuclear factor, erythroid derived 2, like 2): ISO from CTD PMID:27774770
- Tnf (tumor necrosis factor): ISO from CTD PMID:33961948
- Slc6a3 (solute carrier family 6 (neurotransmitter transporter, dopamine), member 3): ISO from CTD PMID:20875051
- Xpc (xeroderma pigmentosum, complementation group C): ISO from CTD PMID:21216194
- Cyp1a1 (cytochrome P450, family 1, subfamily a, polypeptide 1): ISO from CTD PMID:23138419
- Polk (polymerase (DNA directed), kappa): ISO from CTD PMID:26651356

Disease: Micronuclei, Chromosome-Defective
Defective nuclei produced during the TELOPHASE of MITOSIS or MEIOSIS by lagging CHROMOSOMES or chromosome fragments derived from spontaneous or experimentally induced chromosomal structural changes.
Identifier: DOID:9006676
Synonyms: Chromosome-Defective Micronucleus; Genotoxicant Induced Micronuclei; Genotoxicant-Induced Micronucleus
Parent terms: is a Chromosome Aberrations
